GO term: positive regulation of blood microparticle formation
Species: Canis lupus familiaris
Database: Gene Ontology annotations
Description: Any process that activates or increases the frequency, rate or extent of blood microparticle formation.
Identifier: GO:2000334
Synonyms: positive regulation of microparticle generation; positive regulation of microparticle release
Parent terms: is a positive regulation of developmental process; is a positive regulation of cellular component organization; is a regulation of blood microparticle formation
Regulates: positively regulates blood microparticle formation
Aspect: biological process
Evidence codes: IEA electronic annotation

Genes annotated directly (2):
- CD36 (CD36 molecule): involved in, IEA
- TNF (tumor necrosis factor): involved in, IEA
